microRNA set: positive regulation of L-glutamine import across plasma membrane (GO:1901036)
Species: Mus musculus
Database: miEAA, GO Annotations indirect mature

microRNAs (2):
- mmu-miR-34b-5p
- mmu-miR-1949
